Gene set: Kit Receptor Signaling Pathway WP1341
Species: Danio rerio
Database: FishEnrichr library WikiPathways 2018
Set type: genes taking part in a curated pathway

Genes (45):
- abl1 (ABL proto-oncogene 1, non-receptor tyrosine kinase)
- badb (BCL2 associated agonist of cell death b)
- btk (Bruton tyrosine kinase)
- cbl (Cbl proto-oncogene)
- cblb (Cbl proto-oncogene B, E3 ubiquitin protein ligase)
- cisha (cytokine inducible SH2 containing protein a)
- crk (CRK proto-oncogene, adaptor protein)
- crkl (CRK like proto-oncogene, adaptor protein)
- csf2rb (colony stimulating factor 2 receptor subunit beta)
- dok1b (docking protein 1b)
- ep300a (EP300 lysine acetyltransferase a)
- epor (erythropoietin receptor)
- fynb (FYN proto-oncogene, Src family tyrosine kinase b)
- grapa (GRB2 related adaptor protein a)
- grb10b (growth factor receptor bound protein 10b)
- grb2b (growth factor receptor bound protein 2b)
- hrasa (HRas proto-oncogene, GTPase a)
- inpp5d (inositol polyphosphate-5-phosphatase D)
- jak2b (Janus kinase 2b)
- lyn (LYN proto-oncogene, Src family tyrosine kinase)
- map2k1 (mitogen-activated protein kinase kinase 1)
- mapk1 (mitogen-activated protein kinase 1)
- matk (megakaryocyte-associated tyrosine kinase)
- mitfb (melanocyte inducing transcription factor b)
- pik3cg (phosphatidylinositol-4,5-bisphosphate 3-kinase, catalytic subunit gamma)
- pik3r1 (phosphoinositide-3-kinase, regulatory subunit 1 (alpha))
- pik3r2 (phosphoinositide-3-kinase, regulatory subunit 2 (beta))
- plce1 (phospholipase C, epsilon 1)
- plcg1 (phospholipase C, gamma 1)
- prkcbb (protein kinase C, beta b)
- ptpn11a (protein tyrosine phosphatase non-receptor type 11a)
- ptpn6 (protein tyrosine phosphatase non-receptor type 6)
- ptprub (protein tyrosine phosphatase receptor type Ub)
- raf1a (Raf-1 proto-oncogene, serine/threonine kinase a)
- rasa1a (RAS p21 protein activator (GTPase activating protein) 1a)
- rps6ka3a (ribosomal protein S6 kinase A3a)
- socs1a (suppressor of cytokine signaling 1a)
- socs4 (suppressor of cytokine signaling 4)
- socs6a (suppressor of cytokine signaling 6a)
- spred1 (sprouty related EVH1 domain containing 1)
- spred2b (sprouty related EVH1 domain containing 2b)
- src (SRC proto-oncogene, non-receptor tyrosine kinase)
- stat1a (signal transducer and activator of transcription 1a)
- stat3 (signal transducer and activator of transcription 3 (acute-phase response factor))
- yes1 (YES proto-oncogene 1, Src family tyrosine kinase)
